Organism: Homo sapiens
Source: Harmonizome dataset COSMIC Cell Line Gene Mutation Profiles
Set type: cell line
Association: gene-cell line associations by mutation of gene in cell line
Measurement: gene mutation by data aggregation

Genes (711):
REP15 POLA2 OR52D1 ZNF609 MUC19 MBOAT4 FAM184A DNAH2 NAB1 ZBTB3 PIAS4 DNAH10 GCKR TMEM232 ACSF3 CA2 PCBP4 SBK2 SMARCA4 F8 AHNAK ADCK2 TRIM31 ATP11B ZNF638
TMC6 CFAP144P1 FLNC ACTG1 ADCY2 TNFSF14 DNTT CTSL3P PCLO LRRD1 TAS2R10 DAGLA MUC4 STON1-GTF2A1L SYNM TJAP1 PCDHGB2 AHNAK2 NDC80 EPHX1 SETD1B MRS2 SAP130 HEPH PHF24
PGF DCLRE1B CYGB WDR36 EXOC8 RPL18 FRG2C TMEM132A ENPEP MCPH1 LBR OR51S1 NCAN MINDY1 NRXN2 AK8 MUCL3 OR2AG1 SEMA6C KIN ANKFN1 GGA1 GTF3A GOLGB1 TMEM132B
MARK4 COPZ2 SPHK2 SCAND3 DST FNIP2 ZBTB40 CDH11 AMPD3 PRSS36 ADAMTS18 BTRC LBP MCF2 SLC29A3 WNK3 HRG PRG4 ANKRD33 ZNF592 USP36 RYR3 PCDHA13 CCDC88C KALRN
RFX1 CGB7 LRBA SLC35E3 POM121 PSME4 LYST ACAN ZSCAN23 IAH1 ADCY10 TRPM2 BBX BROX LRRTM4 GSDMD SRGAP2 IFNA16 ADORA2B TBCD RIPOR3 HSPA12A OOSP2 OR4F4 MTM1
PLEKHS1 FAM135B CDH7 LRRFIP1 CDH23 SLITRK5 PITPNM1 TAF7 SEC14L6 MESD LCE3D GBA1LP ETFDH GAK CASS4 TOM1L1 ATP2A2 CFHR1 ZNF585A MYEOV WDR93 OGDHL DCAF1 NUP210 CLCA1
CDHR2 GPATCH1 SFTPD L3MBTL4 GARIN3 FAM149A REXO2 DHRS1 ZNF528 SOSTDC1 DYNC2H1 PKHD1L1 USP54 FAM47E EPPK1 REM1 ZNF624 ARHGAP20 TLR8 GIGYF2 PSORS1C2 BCL7C TMF1 LAMB4 KDM5B
BACE1 GLI2 TESK2 SLC25A2 OCM2 DNAH6 TENM2 PKD1L3 RNF149 IQGAP3 MAP9 ZNF646 BIRC2 RBM19 RAB36 EXD1 BTBD1 LRRTM1 SGSM1 COL24A1 TIMELESS PTPRS POTEM ADAMTS3 WDR41
OR52N5 USP45 EPHB1 DIP2C NISCH PSMF1 CCDC144A STK33 ELP3 ATP5MF GRIA4 CMYA5 CD300LF ASGR2 CYFIP1 ELL2 ATAD2B NBPF4 NCAPD3 ADAMTS9 WDR19 SEMA6D FASTKD5 MAGEB17 NTHL1
ZNF383 RBM43 CEP57L1 NHEJ1 SRA1 ZSCAN12 PDE6D DDX18 DYSF USH2A NBPF14 SMCHD1 PRSS38 FBXO38 VSTM4 MCM2 PCDHA9 ANKRD30A ZNF534 TRPM3 TAFA5 COQ8A PTPRQ CASP5 ALDH3A2
CDH4 STARD10 DIPK1A KLRC2 MRTFA ZNF671 PCDHG@ PCNT OSMR H1-4 KMT2D SLC35G5 ZNF169 MAPK6 HRNR CACNA1H SLC26A3 KCTD14 TNFRSF13B TGM5 IDO1 VWA5B1 SLC12A4 ACOT2 HYDIN
RPTOR OR14K1 PLXNA1 IFT140 ALMS1 HLA-C CHST1 RFC1 BMP10 DCAF15 DPYSL3 ATR NCSTN NOS2 HSP90AA1 FAM151A NLRP5 COL22A1 SYNE1 LHFPL7 PDIA6 CEP295 PSAP CCDC120 NADK
CEBPD DZIP3 FAM13A ZSCAN16 NSD2 LRRC52 LRRC34 OTOGL ZRANB3 ITLN1 PPL EME1 RAI14 RAP1GDS1 NGEF IFIT3 ESRRA EPHA6 ZNF878 GNB3 AGBL2 RPL27 FRYL ANKLE1 TTN
DBP HTR3E CPAP YIPF7 AQR GYS1 AKR1C1 INPP4B KCNMA1 NUSAP1 CASP12 ERC2 MMP10 FRG1 ADAM28 ZNF213 PC PDE3A SLC12A1 FCN3 SLC13A3 P4HA2 ZNF791 DHTKD1 FRK
SALL2 WASHC5 STRIP1 APTX MYOC CREB3L3 FAT2 NELL2 MYH8 ISM1 MSH3 FTCD SI ZNF254 HCAR3 LIPK NHSL1 PCDHB11 NEFM NOX3 ARHGAP39 IFT172 TPRA1 KRT5 ZBBX
NUP205 KRT9 TRIM66 PTCD1 BTN2A2 CLIP1 TRERF1 AASDH ZNF174 MLXIPL NACA CIITA ZNF407 POLR3B B4GALNT4 ZNF142 RUFY4 TP73 RANBP9 BMP4 GAREM1 DHX37 AMACR LINGO4 SACS
EFCAB5 ANKRD36 TRPA1 CASR TESK1 C3 SNAPC3 RIPOR1 BAG3 ZFHX2 TRIOBP YIPF4 SMS SPHKAP DUOX1 RNF38 DPEP3 IQCN MYOM1 ZNF347 MAPK1IP1L NFIA KIF21A HSPG2 NCKAP5
ACTG2 PEG10 OR14A2 F11R WSCD2 TTLL11 ELFN1 PIK3R4 KARS1 PCDHGA2 SLC30A1 AXDND1 SCN1A ADGRA2 TRAPPC9 FZD1 PHLDB2 DOCK1 E2F7 AKAP9 BCHE FGF12 DFFA CREBBP GUSB
EDDM3A ZC3H13 IRGC PLEKHA7 CACNA1B MEP1A TBP DENND2A TMEM9B HIVEP2 SLC5A11 PLXNA2 TTC8 ITGA1 FGD2 SERPINA12 MGAM TMEM79 ILDR2 ST6GALNAC6 PCDHB8 RINT1 IQGAP2 RAF1 STIL
CHKA PPP2R2B TNFAIP3 ALPL JADE2 LFNG EPB41L3 MTBP TNXB MYH6 MUC5B EML4 CDK13 GNAI2 BAHCC1 TRIM42 COL2A1 SLC17A1 DNAJB11 SULT2A1 ST18 THOC5 TSSK1B ZFHX4 ABCA13
BCL9 TUBGCP6 OR8H2 ATP6V1A GRM1 C1GALT1 EGF SLC17A2 PILRB KLHDC7A OR52E4 RNASE1 DOCK9 GNB5 RPIA EPB41L1 OSGEPL1 SLCO1B3 LMCD1 EP300 GALNT10 RNASEK SLC5A3 SIRPA CCT4
PDGFRB STMN4 SPTY2D1 ZNF611 MED12L MYO15A PRMT6 ZNF648 ADGRL2 SPTBN4 ADAM18 ABAT ALB N4BP3 PDGFB SOCS5 TACC1 RHBDD3 KRT27 FRMD4A IRS1 AFP CCNYL3 PLPPR4 ACACB
CNTNAP2 TMPRSS15 IRAG1 MFN1 OR56B4 MAD2L1BP CLVS1 CHD6 FBN3 MCHR2 SAMD9L TNPO1 UBN2 RAB15 NBPF3 VPS13D CCN3 CLCNKB COL11A1 PLEKHH2 NDP FXYD6 SLC3A1 RAB18 FGA
DOP1B SCN8A NPFFR2 ATRNL1 UMODL1 AGXT2 DNAJC19 SLC25A5 FLJ45831 ZNF750 SLC44A3 LRP1B RNASE13 PRKRA S1PR1 WDR62 PRPF40A KIF5A SLC9A9 DNAH8 TTC6 CCNO AP4B1 AAGAB CHRNE
C1R VRK3 PLA2G4C DTL TG NAV3 LRRC38 CSPG4 VWDE GLIS3 MACF1 SUMF2 OBSCN UBXN2A ARHGAP12 CELSR1 NDUFA5 RS1 KMT5C AHR DOCK8 UGT3A1 NAP1L2 TRIM64C CRAMP1
SHISAL1 CASZ1 PON2 SHANK3 EPS15L1 MPP7 DDX59 CXCR4 PDSS1 EEFSEC CCDC160 MYO18A HOXA4 NEB PCDHB7 MCU LAMA1 ZMPSTE24 RPP40 UIMC1 DNAH9 ADGRV1 LILRB1 PDE1C PLPPR5
SH3PXD2A SPTB COL9A2 PAN2 MPO UNC13C SORBS2 DUS3L PSMB11 NUDT17 FEM1B CEP350 MUC5AC YLPM1 FCHSD1 KIR2DL3 ADAMTS16 SMC3 CLMN AUP1 AP1B1 LRRC63 SIDT2 FKBP9 PLEC
TMPRSS11D TBC1D9B FGF10 CHRNA3 MINAR1 ZNF629 RRP9 ITGA2 FAM3D BBS5 ANGPT4 TANC2 CACNA1S MUC21 WDR87 KRT38 TM7SF2 NLRP14 FITM2 SDK1 EEPD1 SIAH2 GRIK2 FLG GP6
VIL1 COX6B1P3 FREM2 EFNB2 GABRG2 TP53 MCCD1 DEPDC5 ZSCAN32 GRAMD1C TRIM49C

Set: T-T
